Factor: RBL1 (RB transcriptional corepressor like 1)
Species: Homo sapiens
Database: GTRD 20.06
Method: at least one ChIP-seq meta-cluster of the factor in the promoter, -1000 to +100 bp from the transcription start site

Bound genes (59):
AVEN, MIR4521, AGBL5, ENSG00000230641, GTF3C3, H4C8, AL162386.2, MPDZ, POLG-DT, STX16-NPEPL1, CCDC107, POLG, VTRNA1-1, ANGPTL6, NDST2, CD274, NDUFS7, AC073896.4, ENSG00000259060, RPS20, PRMT5-DT, ENSG00000230530, ENSG00000253603, WIZ, WDR53,
PLEKHG2, PRMT5, RNF138, CSTPP1, PARP2, PDS5B, ZNF839, MAP1LC3B, LDHA, ENSG00000224157, SACM1L, STX16, FBXO31, SNORD54, RNASE11, LINC02453, FBXO45, KNL1, CTCF, BCAR3, PSMB3, USP12, LOC100130612, AGBL5-AS1, PKD1P6,
LARS2, RTTN, ENSG00000272916, LOC100505942, PBK, POLR3E, SMARCC2, AC126763.1, LTA4H
